Organism: Homo sapiens
Source: Probes & Drugs

Targets (4):
- F13A1 (coagulation factor XIII A chain): covalent; biochemical pActivity 6.36
- TGM1 (transglutaminase 1): biochemical pActivity 5.54
- TGM2 (transglutaminase 2): covalent; biochemical pActivity 6.68
- TGM3 (transglutaminase 3): covalent

Compound: PD139625
